proton-transporting ATP synthase activity, rotational mechanism (GO:0046933)
Drosophila melanogaster, FlyEnrichr library GO Molecular Function 2018

Set type: genes annotated to a Gene Ontology molecular function

Genes (14):
ATPsynbetaL, sun, ATPsyndelta, ATPsyngamma, ATPsynGL, ATPsynO, ATPsynD, ATPsynG, ATPsynE, ATPsynepsilonL, ATPsynC, ATPsynbeta, ATPsynB, blw
